GOBP_DIET_INDUCED_THERMOGENESIS
Homo sapiens, MSigDB 2026.2.Hs, GO biological process

diet induced thermogenesis

Exact source: GO:0002024

Members (8):
APPL2, BMP8A, OMA1, SCT, SCTR, SORL1, TRPV4, UCP1
